DMS53
Homo sapiens, Harmonizome dataset DepMap CRISPR Gene Dependency

Link: https://depmap.org/portal/cell_line/ACH-000698
Set type: cell line
Association: gene-cell line associations by sensitivity of cell line to gene knockdown
Measurement: relative cell proliferation

Genes (359):
KCNA6, CBFA2T2, KCNA5, FGFRL1, PRDM15, RPTN, NTF3, PAX9, OLFM4, KCNA1, WLS, ADAM32, LGR4, FGF23, ECRG4, COL19A1, TCF12, WIZ, SERTAD2, LYRM9, DNAI7, GP9, NKX2-1, WNT9A, ADRB3,
ASCL1, PRMT8, IMPG1, SEC23B, TSC22D3, AKAP3, TRIM33, NHLH1, HTN3, TOX3, FOXN2, TESPA1, OR5AC2, FOXA2, LY75, OR6P1, NPVF, MFAP5, DYRK4, CAPNS2, WNT3, ZNF644, KAZN, UBQLN1, HAS1,
SLC9A1, USP35, AGBL4, PORCN, GPC4, ZBTB7B, DCHS1, BICRA, INAFM1, TSPAN9, IFNA14, KRT19, OR4M1, SMAD7, KRT73, OOEP, STOML3, CRTC2, LRRC51, PLEK, METAP1D, HNF1A, HOXD4, ZCCHC17, HOXD12,
FBN1, CRNN, SLC35G3, RNF5, OR2AT4, OSM, EML3, MARCO, VENTX, GLIS1, F2RL3, VWA3B, EXOC3L1, CCND2, ADAM2, KRT71, NSFL1C, ZNF138, PCDH1, PTN, METTL8, SOX2, CD300LB, TIMD4, MED13L,
COX8C, OVOL2, PCK2, TPM3, CTDSPL2, ODAD1, PLSCR4, OR51S1, PPP1R1C, OCSTAMP, DPP3, IRAG2, MLLT1, NKX6-3, MEX3C, MAPK1IP1L, HTRA4, TTC31, NNAT, CSNK2A1, ROPN1B, GALP, USF2, PPY, HTR7,
ALKAL1, TMEM174, CNGA3, HOXC12, OR13C4, NSD3, NTN1, MED12L, GUCA2A, SELL, GLUL, NOS1AP, HNF4G, RESP18, SLC25A35, LMNTD1, RBP2, MTIF3, ARID3B, EPSTI1, MGLL, CXCL9, MESD, CMTM2, NOS2,
BPIFA1, KRTAP13-4, KCNE3, ZNF862, SAMD4A, BRD9, OR6N2, STARD13, LENEP, RAB5A, ZNF674, RAB35, RFFL, H1-7, CACNG5, SULT1A1, TRIP6, PARP11, KMT2B, ZER1, PLEKHA8, PSME1, ADCY7, SHLD1, SLC33A1,
RREB1, CDK13, OR9A2, MTA2, PHF8, KRT35, ERICH4, PSMF1, GGTLC1, MAD1L1, H2BW1, KAT6A, SLC11A2, OR6X1, TWIST2, OTUD7A, KCNK10, RPL41, KLF3, TAC3, ADH5, EVX2, LCE6A, ACTC1, OCM2,
NGLY1, CCL16, OR9K2, STATH, OR10H4, OR1C1, HOXA7, FUT7, TMEM108, CYP4B1, CCDC89, HOXD8, DPT, SAMD10, MAP3K4, HOPX, UPF3B, SPINT2, BRPF1, PHC1, KRT10, MED15, XKR4, IFITM2, CSRNP1,
CAB39, SEC62, AICDA, SPATA32, ATP5MGL, CSRP2, ZBED3, SEL1L, LCN10, FIRRM, LPAR3, TFPI, STRADB, DCAF12L1, GSC2, GGT5, API5, TMEM40, ASGR1, RRAGD, RHOJ, DMBX1, DDI2, IZUMO3, PRR12,
LCE3D, GXYLT1, ATP2B1, MTMR4, KLF17, IST1, TMEM98, GPR152, DND1, ME2, ZNF705B, GZMH, MXRA7, ZNF226, DIO3, OR13F1, EHMT1, PDHB, S100A11, SRRD, TRIM43, PJVK, CCL26, DAB1, RAD51B,
USP16, PRB2, PLA2G4B, INPPL1, IFIT2, ZNF771, ZNF468, PCDH8, XPR1, GALNT6, TNNT2, LRRC59, PER1, BCL2, GFI1, MRPS17, ATXN7L3, STOM, MYO7B, HDGFL1, UROC1, GAB4, PPHLN1, CNIH1, BAG4,
ARF6, MED25, TADA3, GUCY2D, SCN2A, KIDINS220, TTC14, TAFA3, SET, SEPTIN14, SFTA2, HADHA, CSF3R, B3GNT3, TRIM77, YBX2, STAG1, KEAP1, UXS1, GDE1, CCL11, BARX2, ZFX, SENP1, CCL23,
PCBD1, SASH1, MEA1, MMRN2, IGF2BP2, TADA1, FBXO11, SMARCD1, RND1, RUNX1T1, MS4A14, RIBC1, TMCC3, CLCC1, TADA2B, GJB6, SCNN1G, CNN2, ABHD17A, SGSM3, PPIG, BMP4, DHX30, LCE1B, SLC6A16,
MYF6, PPP2R2A, MED16, ENHO, CMPK2, PPCS, TDG, FFAR1, MEOX1
